# PTPN9

Organism: Homo sapiens
Source: miEAA, miRTarBase mature

microRNAs (44):
hsa-miR-100-5p, hsa-miR-1207-5p, hsa-miR-1229-5p, hsa-miR-124-3p, hsa-miR-1262, hsa-miR-1293, hsa-miR-183-5p, hsa-miR-186-5p, hsa-miR-193a-3p, hsa-miR-193b-3p, hsa-miR-197-5p, hsa-miR-211-3p, hsa-miR-24-3p, hsa-miR-3132, hsa-miR-320a-3p, hsa-miR-363-5p, hsa-miR-4483, hsa-miR-4514, hsa-miR-4690-5p, hsa-miR-4692, hsa-miR-4701-3p, hsa-miR-4763-3p, hsa-miR-519a-3p, hsa-miR-519b-3p, hsa-miR-519c-3p,
hsa-miR-6736-5p, hsa-miR-6741-5p, hsa-miR-6745, hsa-miR-6756-5p, hsa-miR-6766-5p, hsa-miR-6769a-5p, hsa-miR-6769b-5p, hsa-miR-6783-5p, hsa-miR-6808-5p, hsa-miR-6824-5p, hsa-miR-6893-5p, hsa-miR-769-5p, hsa-miR-7845-5p, hsa-miR-8064, hsa-miR-8485, hsa-miR-92a-1-5p, hsa-miR-93-3p, hsa-miR-940, hsa-miR-96-5p
